GO term: response to growth hormone-releasing hormone
Species: Rattus norvegicus
Database: Gene Ontology annotations
Description: Any process that results in a change in state or activity of a cell or an organism (in terms of movement, secretion, enzyme production, gene expression, etc.) as a result of a growth hormone-releasing hormone stimulus. Growth hormone-releasing hormone regulates the release of growth hormone, as well as some pancreatic proteins, and possibly other proteins.
Identifier: GO:1990864
Synonyms: response to GHRF; response to GRF; response to growth hormone-releasing factor; response to somatocrinin; response to somatoliberin; response to somatorelin
Parent terms: is a response to hormone
Aspect: biological process
Evidence codes: IEP expression pattern

Genes annotated directly (1):
- Reg1a (regenerating family member 1 alpha): involved in, IEP PMID:7720628
